Phenotype: premature intermaxillary suture closure
Species: Mus musculus
Database: Mouse Genome Informatics, Mammalian Phenotype annotations of single-gene genotypes
Description: early closure of the anterior median suture between the two maxillae of the upper jawbone, located between the inferior border of the nasal aperture and the central incisor teeth
Identifier: MP:0030415
Synonyms: early fusion of intermaxillary sutures; intermaxillary suture synostosis
Parent terms: is a premature facial suture closure

Genes whose perturbation gives this phenotype (1):
- Bey (bulgy-eye): Bey/Bey<+> PMID:9626498
